synapse organization (GO:0050808)
Drosophila melanogaster, FlyEnrichr library GO Biological Process GeneRIF

Set type: genes linked to the term through PubMed papers that mention both

Genes (12):
Dap160, Fife, hpo, ICA69, Lrp4, PlexA, Rab2, Rab3, Rab4, Sema1a, Strip, Syn
